Organism: Homo sapiens
Source: miEAA, miRTarBase mature

microRNAs (58):
hsa-miR-211-5p, hsa-miR-148a-5p, hsa-miR-5006-3p, hsa-miR-8076, hsa-miR-183-5p, hsa-miR-4720-5p, hsa-miR-511-5p, hsa-miR-642b-5p, hsa-miR-5585-3p, hsa-miR-1277-5p, hsa-miR-5583-5p, hsa-miR-24-2-5p, hsa-miR-892a, hsa-miR-4768-5p, hsa-miR-4471, hsa-miR-5588-5p, hsa-miR-6873-3p, hsa-miR-1231, hsa-miR-3667-3p, hsa-miR-6881-3p, hsa-miR-200c-3p, hsa-miR-3658, hsa-miR-4711-3p, hsa-miR-623, hsa-miR-4470,
hsa-miR-7111-3p, hsa-miR-5004-5p, hsa-miR-5708, hsa-miR-3074-3p, hsa-miR-24-1-5p, hsa-miR-3129-3p, hsa-miR-3201, hsa-miR-8084, hsa-miR-877-3p, hsa-miR-4799-3p, hsa-miR-1246, hsa-miR-6780a-3p, hsa-miR-5088-3p, hsa-miR-1292-5p, hsa-miR-190a-3p, hsa-miR-3613-3p, hsa-miR-339-3p, hsa-miR-3128, hsa-miR-4693-5p, hsa-miR-200b-3p, hsa-miR-204-5p, hsa-miR-4318, hsa-miR-6868-5p, hsa-miR-8059, hsa-miR-6771-3p,
hsa-miR-6833-3p, hsa-miR-6809-3p, hsa-miR-5011-5p, hsa-miR-429, hsa-miR-4791, hsa-miR-4668-5p, hsa-miR-4755-5p, hsa-miR-6845-3p

microRNA set: SHOX2
